decreased circulating testosterone level
Mus musculus (genes given as human orthologs), Harmonizome dataset MPO Gene-Phenotype Associations

reduction in the blood concentration of a potent androgen that promotes development of male secondary sex characteristics and the development of spermatozoa and may regulate sexual desire and help maintain bone and muscle health in both males and females (Mammalian Phenotype Ontology, MP_0002780)

Link: http://www.informatics.jax.org/searches/Phat.cgi?id=MP:0002780
Set type: phenotype
Association: gene-phenotype associations from phenotyping studies of knockout mice
Measurement: association by various assays depending on phenotype

Genes (42):
- NPR1 (natriuretic peptide receptor 1)
- CDKN1B (cyclin dependent kinase inhibitor 1B)
- DHH (desert hedgehog signaling molecule)
- SGPL1 (sphingosine-1-phosphate lyase 1)
- NHLH2 (nescient helix-loop-helix 2)
- MAGEL2 (MAGE family member L2)
- FSHR (follicle stimulating hormone receptor)
- LHB (luteinizing hormone subunit beta)
- BGLAP (bone gamma-carboxyglutamate protein)
- GNRHR (gonadotropin releasing hormone receptor)
- CDKN2C (cyclin dependent kinase inhibitor 2C)
- PROKR2 (prokineticin receptor 2)
- NR5A2 (nuclear receptor subfamily 5 group A member 2)
- CSF1 (colony stimulating factor 1)
- EGR1 (early growth response 1)
- LEP (leptin)
- ESR1 (estrogen receptor 1)
- AR (androgen receptor)
- PEPD (peptidase D)
- CUX1 (cut like homeobox 1)
- CGA (glycoprotein hormones, alpha polypeptide)
- ADRA1B (adrenoceptor alpha 1B)
- PLEKHA1 (pleckstrin homology domain containing A1)
- LIN28A (lin-28 RNA binding posttranscriptional regulator A)
- OTX1 (orthodenticle homeobox 1)
- KISS1R (KISS1 receptor)
- NR3C1 (nuclear receptor subfamily 3 group C member 1)
- NCOA1 (nuclear receptor coactivator 1)
- WWOX (WW domain containing oxidoreductase)
- KISS1 (KiSS-1 metastasis suppressor)
- GPRC6A (G protein-coupled receptor class C group 6 member A)
- IRS2 (insulin receptor substrate 2)
- SRGAP3 (SLIT-ROBO Rho GTPase activating protein 3)
- NPEPPS (aminopeptidase puromycin sensitive)
- GHR (growth hormone receptor)
- CYP17A1 (cytochrome P450 family 17 subfamily A member 1)
- NR1H3 (nuclear receptor subfamily 1 group H member 3)
- DDR2 (discoidin domain receptor tyrosine kinase 2)
- SAFB (scaffold attachment factor B)
- LHCGR (luteinizing hormone/choriogonadotropin receptor)
- LHX9 (LIM homeobox 9)
- VIP (vasoactive intestinal peptide)
